# Rab GDP-dissociation inhibitor activity

Organism: Sus scrofa
Source: Gene Ontology annotations
Aspect: molecular function
Evidence codes: IBA biological aspect of ancestor; IEA electronic annotation

Prevents the dissociation of GDP from the small GTPase Rab, thereby preventing GTP from binding.

Genes annotated directly (2):
- GDI1 (GDP dissociation inhibitor 1): enables, IEA
- GDI2 (GDP dissociation inhibitor 2): enables, IEA; IBA

Identifier: GO:0005093
Parent terms: is a GDP-dissociation inhibitor activity
